Organism: Homo sapiens
Source: Enrichr library Orphanet Augmented 2021
Set type: genes associated with a disease
Resource: http://www.orphadata.org/

Genes (101):
AQP9, LCE6A, KRT77, KRT72, LCE1A, ADGRE3, ARG1, GRAP2, IFIT1B, GZMK, LCE2C, CYP4F22, AHSP, TRAT1, GZMH, SLC46A2, MNDA, SH2D1A, CEACAM4, CD5, JAML, CCR2, CST7, LCE3E, SPRR2G,
HBM, FLG2, LORICRIN, SIRPG, FCGR3B, IL1R2, BPIFC, HCAR3, CASP1P2, CD247, EPB42, KRT2, LCE5A, KRTDAP, GIMAP7, FCRL6, DSC1, KRT73, CD8B, S100A12, BCL11B, CD3D, CSTA, WFDC5, LCE2D,
LCE1D, LIPM, TRBC1, ACER1, CD1A, CERS3, S100A9, CD3E, ZAP70, KLRB1, HAL, ASPRV1, ZNF683, LIPN, TMEM154, TGM3, KPLCE, GZMB, IL18RAP, CEACAM3, HBB, HCAR2, CD2, KPRP, RPL7AP64,
KRT1, CXCR2, UBASH3A, LCE1C, CAPNS2, P2RY13, CLC, LCE2B, FCER1A, CPA3, GZMA, CD40LG, SPRR2E, GIMAP5, SPRR4, CD1C, SELP, HBA2, ICOS, ALAS2, NOD2, S100A8, CXCR1, FGFBP2, TRBV19,
HDC

Set: Ichthyosis hystrix of Curth-Macklin ORPHA:79503
